Organism: Homo sapiens
Source: Harmonizome dataset GO Molecular Function Annotations 2025
Set type: molecular function
Association: gene-molecular function associations from curated gene annotations
Measurement: association by literature curation

Genes (44):
SLC5A1 SLC28A1 SLC5A9 SLC17A4 SLC17A6 SLC4A4 SLC34A1 SLC13A4 SLC5A11 SLC34A3 SLC4A7 SLC34A2 SLC6A6 SLC4A8 SLC5A4 SLC20A1 SLC38A4 SLC5A8 SLC4A5 SLC17A7 SLC5A3 SLC6A13 SLC38A2 SLC5A2 SLC17A2
SLC5A6 SLC6A20 SLC5A7 SLC17A8 MFSD2A SLC13A5 SLC4A10 SLC28A3 SLC38A1 SLC5A5 SLC20A2 SLC17A3 SLC5A12 SLC13A1 SLC5A10 SLC17A1 SLC6A9 SLC4A9 SLC28A2

Set: solute:sodium symporter activity
Catalysis of the transfer of a solute or solutes from one side of a membrane to the other according to the reaction: solute(out) + Na+(out) = solute(in) + Na+(in). (Gene Ontology, GO_0015370)
Link: http://amigo.geneontology.org/amigo/term/GO:0015370
